# Abnormal Cued Conditioning Behavior MP:0001454

Organism: Mus musculus
Source: Enrichr library MGI Mammalian Phenotype Level 4 2024
Set type: genes associated with a phenotype
Resource: http://www.informatics.jax.org/

Genes (55):
Kcnn2, Stx1a, Prkacb, Eef1d, Gabrd, Mecp2, Gjd2, Kctd16, Vdac1, Epha6, Tbr1, Add2, Gtf2ird1, Ptchd1, Grm5, Ctnna2, Jakmip1, Fez1, Fam20c, Creb1, Tmod2, Lynx1, Th, Drd3, St8sia2,
Arc, Ptprg, Mapt, Nab2, Aff2, Rin1, Atxn1, Lypd1, Crem, Mapk1, Rai1, Plat, Prkcb, Timp2, Limk1, Camk2a, Amph, Grin2b, Prrt2, Grik2, Penk, Wfs1, App, Ctnnd2, Vldlr,
Kcne1, Gdi1, Cnr1, Kl, Npas2
